Phenotype: Intestinal lymphangiectasia
Species: Homo sapiens
Database: Human Phenotype Ontology gene annotations
Description: Angiectasia of lymph vessels (i.e., dilatation of lymphatic vessels) in the intestines.
Identifier: HP:0002593
Parent terms: is a Abnormal intestine morphology; is a Lymphangiectasis

Genes with this phenotype in their diseases (5):
- CCBE1 (collagen and calcium binding EGF domains 1): Hennekam lymphangiectasia-lymphedema syndrome 1 (OMIM:235510, 7/7)
- CD55 (CD55 molecule (Cromer blood group)): protein-losing enteropathy (OMIM:226300, 5/11)
- FAT4 (FAT atypical cadherin 4): Hennekam lymphangiectasia-lymphedema syndrome 2 (OMIM:616006, 7/9)
- PIEZO1 (piezo type mechanosensitive ion channel component 1 (Er blood group)): lymphatic malformation 6 (OMIM:616843, 1/10)
- RNF31 (ring finger protein 31): immunodeficiency 115 with autoinflammation (OMIM:620632, 1/2)
